Organism: Homo sapiens
Source: Harmonizome dataset PFOCR Pathway Figure Associations 2024
Set type: pathway
Association: protein-pathway associations extracted from figures in published literature
Measurement: association by literature curation

Genes (8):
EIF4H, ELF3, EIF4B, EIF4E, EIF5, EIF5B, EFS, ELF5

Gene list: PMC2572128__F1
Simplified model of translation initiation (Pathway Figure Optical Character Recognition, )
Study: PMC2572128
Link: https://pfocr.wikipathways.org/figures/PMC2572128__F1.html
